familial partial lipodystrophy type 1
Drosophila melanogaster, Alliance of Genome Resources disease annotations

A familial partial lipodystrophy characterized by loss of adipose tissue that is confined to the extremities with normal or increased fat in other areas of the body.

Identifier: DOID:0070207
Synonyms: familial partial lipodystrophy, Kobberling type; familial partial lipodystrophy, Köbberling type; FPLD1
Parent terms: is a familial partial lipodystrophy
Evidence codes: IEA electronic annotation

Associated genes (1):
- N (Notch): implicated via orthology, IEA based on NOTCH3 (Hsa)
